Organism: Escherichia coli K-12
Source: Gene Ontology annotations
Aspect: molecular function
Evidence codes: IBA biological aspect of ancestor; IEA electronic annotation

Genes annotated directly (1):
- rbsD (D-ribose pyranase): enables, IBA

Genes annotated directly: enables, IEA (5):
- rluB (23S rRNA pseudouridine(2605) synthase)
- rluE (23S rRNA pseudouridine(2457) synthase)
- rluF (23S rRNA pseudouridine(2604) and tRNA(Tyr) pseudouridine(35) synthase)
- rsuA (16S rRNA pseudouridine(516) synthase)
- scpA (methylmalonyl-CoA mutase)

Further genes annotated to more specific terms (27):
cpsG, deoB, entC, epmB, fucU, glf, glmM, gmhA, gpmA, gpmM, hemL, menF, pgm, pheA, purE, rluA, rluC, rluD, truA, truB, truC, truD, tyrA, ycjU, yhfW,
yqaB, ytjC

GO term: intramolecular transferase activity
Catalysis of the transfer of a functional group from one position to another within a single molecule.
Identifier: GO:0016866
Synonyms: mutase activity
Parent terms: is a isomerase activity
Child terms with annotated genes: chorismate mutase activity (2); methylmalonyl-CoA mutase activity (1); UDP-galactopyranose mutase activity (1); pseudouridine synthase activity (11); intramolecular phosphotransferase activity (11); intramolecular aminotransferase activity (2); 5-(carboxyamino)imidazole ribonucleotide mutase activity (1); intramolecular hydroxytransferase activity (2); D-ribose pyranase activity (2)
